Organism: Homo sapiens
Source: Enrichr library lncHUB lncRNA Co-Expression
Set type: genes whose expression correlates most with the named gene across public RNA-seq samples
Resource: https://amp.pharm.mssm.edu/lnchub/

Genes (100):
C1orf216, TBC1D7, DISC1, CLCN7, PHLPP1, MITF, PPT2, SNCA, AGPAT1, IGSF11, MYEF2, DSTYK, CEP295NL, GPR143, PPT2-EGFL8, MYO10, HMCN1, P2RX7, TRIB2, CHST11, CHCHD6, SH3TC2, ETV5, CDK5R1, CORO2B,
SIRPA, ZNF106, MMP17, SHC4, TMCC2, C10orf90, SRGAP2, PMEL, MOK, S100B, ABL2, TEKTIP1, MICAL3, FBXO7, SCFD2, ANXA5, SLITRK2, EDNRB, HPS4, MLANA, SOX5, ARNT2, ST8SIA1, MYO5A, SLC35B4,
PLOD3, FMN1, PCDHGA8, ZC3H13, PLXNB3, NES, PRAME, SLC24A5, ALX1, CAPN3, BTN2A2, TMEM229B, TYR, PKNOX2, FARP2, TTYH2, SOX10, MIA-RAB4B, GNG7, GPR137B, SLC45A2, ITPKB, GPRIN1, LZTS1, MDGA2,
KIAA1755, AP1S2, CYTH3, SORT1, SDCBP, ST3GAL6, EXTL1, PAX3, IRF4, TRPV2, CNP, UBL3, PCDHGA12, TRIM51, PHACTR1, MIA, FNTB, CA14, MFSD12, CDK2, TYRO3, HPS5, NSG1, SDC3, VAT1

Set: LINC02199
